Organism: Homo sapiens
Source: Enrichr library GO Biological Process 2026
Set type: genes annotated to a Gene Ontology biological process
Resource: http://www.geneontology.org/

Genes (48):
- ABL1 (ABL proto-oncogene 1, non-receptor tyrosine kinase)
- AXIN2 (axin 2)
- BANF1 (barrier to autointegration nuclear assembly factor 1)
- BANF2 (BANF family member 2)
- CBX5 (chromobox 5)
- CDCA8 (cell division cycle associated 8)
- CENPH (centromere protein H)
- CENPT (centromere protein T)
- CENPW (centromere protein W)
- CIP2A (cellular inhibitor of PP2A)
- DOT1L (DOT1 like histone lysine methyltransferase)
- EHMT2 (euchromatic histone lysine methyltransferase 2)
- GEM (GTP binding protein overexpressed in skeletal muscle)
- H1-0 (H1.0 linker histone)
- H1-1 (H1.1 linker histone, cluster member)
- H1-10 (H1.10 linker histone)
- H1-2 (H1.2 linker histone, cluster member)
- H1-3 (H1.3 linker histone, cluster member)
- H1-4 (H1.4 linker histone, cluster member)
- H1-5 (H1.5 linker histone, cluster member)
- H1-6 (H1.6 linker histone, cluster member)
- H1-7 (H1.7 linker histone)
- H1-8 (H1.8 linker histone)
- H3-3A (H3.3 histone A)
- H3C1 (H3 clustered histone 1)
- H4C1 (H4 clustered histone 1)
- HAT1 (histone acetyltransferase 1)
- HHEX (hematopoietically expressed homeobox)
- KAT6A (lysine acetyltransferase 6A)
- LATS1 (large tumor suppressor kinase 1)
- LDB1 (LIM domain binding 1)
- LIG4 (DNA ligase 4)
- MSH2 (mutS homolog 2)
- MSH3 (mutS homolog 3)
- MSH6 (mutS homolog 6)
- MYC (MYC proto-oncogene, bHLH transcription factor)
- NUF2 (NUF2 component of NDC80 kinetochore complex)
- NUP133 (nucleoporin 133)
- NUP155 (nucleoporin 155)
- PRM1 (protamine 1)
- PRM2 (protamine 2)
- RAE1 (ribonucleic acid export 1)
- RB1 (RB transcriptional corepressor 1)
- TCF7L2 (transcription factor 7 like 2)
- TOP2A (DNA topoisomerase II alpha)
- TOP2B (DNA topoisomerase II beta)
- TOPBP1 (DNA topoisomerase II binding protein 1)
- XPA (XPA, DNA damage recognition and repair factor)

Gene list: Chromosome Organization (GO:0051276)
